RORB human tf ARCHS4 coexpression
Homo sapiens, Enrichr library ARCHS4 TFs Coexp

Set type: genes whose expression correlates most with the named gene across public RNA-seq samples
Resource: http://amp.pharm.mssm.edu/archs4

Genes (299):
ABI2, ACSL6, ADAM22, ADAM23, ADCY1, ADD2, ADGRA1, ADGRB3, AGAP2, AIPL1, AJAP1, AK5, AKAP11, AMER2, ANK2, ANK3, ANKS1B, AP3B2, APBA1, APBB1, APC, APLP1, ARHGEF9, ARNT2, ARPP19,
ASTN1, ATP1A3, ATP1B1, ATP1B2, ATP2B2, ATP2B3, ATP6V0A1, ATP8A2, ATP9A, ATRNL1, B3GAT1, BMPR2, BRSK1, BRSK2, BSN, C11orf87, CA11, CABP1, CACNB4, CACNG3, CADM2, CADM3, CADPS, CALM1, CALM3,
CAMK2A, CAMK2N1, CAMKV, CAMTA1, CDK5R2, CDKL5, CEND1, CHD5, CHL1, CHN1, CHRM1, CLCN4, CLIP3, CLVS2, CNGB1, CNIH2, CNKSR2, CNTN1, CPLX2, CREG2, CSRNP3, CTNNA2, CTNND2, DCLK1, DGKI,
DIRAS2, DLG2, DLG4, DLGAP1, DLGAP2, DNAJC6, DNM1, DNM3, DOCK3, DOK6, DPP6, DTNA, ELAVL3, ELMOD1, ENC1, ENO2, EPB41L1, FAIM2, FAM131B, FAM163B, FAXC, FEZF1, FRMPD4, FRRS1L, FUT9,
GABARAPL1, GABBR1, GABBR2, GABRA1, GABRA4, GABRA5, GABRB3, GABRG1, GABRG2, GAS7, GDI1, GNAO1, GRIA2, GRIA3, GRIN1, GRIN2A, GRIN2B, GRM5, GUCY1A2, HCN1, HECW1, HPCAL4, HSPA12A, IDS, INSYN1,
IQSEC3, JPH3, JPH4, KALRN, KCNA1, KCNA2, KCNB1, KCNC1, KCNC2, KCNH1, KCNH5, KCNJ9, KCNQ2, KCNS1, KCNS2, KCNT1, KCTD16, KHDRBS3, KIAA0513, KIAA1549L, KIF1A, KIF1B, KIF3A, KIF3C, KIF5A,
KIF5C, LHFPL4, LONRF2, LRRC7, LSAMP, MAP1A, MAP1B, MAP2, MAPK8IP2, MAPT, MBP, MCF2L2, MPPED1, MRTFB, MSL2, MTURN, MYO5A, MYRIP, MYT1L, NALCN, NCAM1, NCDN, NCS1, NDFIP1, NDRG4,
NECAB1, NFASC, NMNAT2, NPTXR, NTRK3, OLFM1, OPCML, OTUD7A, PACSIN1, PAFAH1B1, PAK3, PCDHGC5, PCLO, PDE6A, PEX5L, PGBD5, PHF24, PHYHIP, PLCB1, PLXNA4, PNMA2, PNMA8B, PPFIA2, PPM1L, PPP2R2B,
PPP2R2C, PPP3R1, PREPL, PRKACB, PRKCG, PRRT2, PSD, PSD3, PTPRD, PTPRT, PURA, R3HDM1, RAB3A, RAB6B, RAPGEF4, RAPGEF5, RASGRF1, RBFOX1, RGS7, RGS7BP, RIMS1, RIMS2, RIMS3, RP3-403A15.5, RPH3A,
RTN3, RUNDC3A, SAG, SCAMP5, SCD5, SCN1A, SCN2A, SCN2B, SCN3B, SCN8A, SEPTIN3, SERP2, SGIP1, SH3GL2, SHC3, SLC12A5, SLC17A7, SLC1A2, SLC22A17, SLC24A2, SLC4A10, SLC6A17, SLC6A7, SLC8A1, SLC8A2,
SLITRK1, SMIM43, SNAP25, SNAP91, SNCB, SNPH, SPARCL1, SPTBN4, SRCIN1, SRGAP3, ST8SIA3, ST8SIA5, STX1B, STXBP1, STXBP5L, SULT4A1, SV2A, SV2B, SVOP, SYN1, SYN2, SYNGR1, SYNJ1, SYP, SYT1,
SYT11, SYT16, TMEM130, TMEM59L, TMOD2, TPPP, TRIM2, TRIM9, TSPAN7, TTBK1, TTC9B, TTLL7, TUBB4A, UNC13A, UNC13C, UNC80, VAMP2, VSNL1, VXN, WASF3, YWHAG, ZNF19, ZNF365, ZNF483
